Organism: Xenopus laevis
Source: Gene Ontology annotations
Aspect: molecular function
Further genes annotated only to more specific terms: 2152
Evidence codes: IEA electronic annotation

Genes annotated directly (1):
- aprt.L (adenine phosphoribosyltransferase L homeolog): enables, IEA

GO term: heterocyclic compound binding
Binding to heterocyclic compound.
Identifier: GO:1901363
Parent terms: is a small molecule binding
Child terms with annotated genes: nucleotide binding (2045); nucleoside binding (3); folic acid binding (3); biotin binding (1); thiamine binding (1); thiamine pyrophosphate binding (6); L-ascorbic acid binding (22); cobalamin binding (2); serotonin binding (4); vitamin B6 binding (56); coenzyme A binding (1); acyl-CoA binding (9)
